Organism: Caenorhabditis elegans
Source: Alliance of Genome Resources curated wild-type expression

Genes expressed here (1):
- lin-29 (C2H2-type domain-containing protein;Zinc finger transcription factor lin-29): (Nematoda Life Stage, immunohistochemistry) PMID:9986728

Structure: B.arpp
post-embryonic cell of pedigree B.arpp, only present in males.
Identifier: WBbt:0007827
Parent terms: is a post-embryonic cell
